Organism: Homo sapiens
Source: Enrichr library Enrichr Submissions TF-Gene Coocurrence
Set type: genes that most often occur with a transcription factor in gene lists submitted by users
Resource: http://amp.pharm.mssm.edu/Enrichr

Genes (299):
ANLN, ANP32E, ARHGAP11A, ASF1B, ASNS, ASPM, ATAD2, ATAD5, AURKA, AURKB, BARD1, BHLHE40, BIRC5, BLM, BRCA1, BRCA2, BRIP1, BUB1, BUB1B, CCDC34, CCHCR1, CCNA2, CCNB1, CCNB2, CCND1,
CCNE1, CCNE2, CCNF, CDC20, CDC25A, CDC25B, CDC25C, CDC45, CDC6, CDC7, CDCA2, CDCA3, CDCA4, CDCA5, CDCA7, CDCA7L, CDCA8, CDK1, CDK2, CDKN1A, CDKN2C, CDKN3, CDT1, CENPA, CENPE,
CENPF, CENPH, CENPI, CENPK, CENPL, CENPM, CENPN, CENPQ, CENPU, CENPW, CEP55, CHAF1A, CHAF1B, CHEK1, CHEK2, CHTF18, CIP2A, CIT, CKAP2, CKAP2L, CKS1B, CKS2, CLSPN, CTPS1, CXCL10,
DBF4, DCK, DCTPP1, DDIAS, DDR2, DEPDC1, DEPDC1B, DHFR, DIAPH3, DLGAP5, DNA2, DNAJC9, DNMT1, DONSON, DSCC1, DSN1, DTL, DTYMK, DUT, E2F1, E2F2, E2F7, E2F8, ECT2, EGR1,
EME1, ERCC6L, ESCO2, ESPL1, EXO1, EZH2, FABP5, FAM111A, FAM111B, FANCA, FANCD2, FANCI, FBXO5, FEN1, FIGNL1, FKBP5, FOS, FOXM1, GAS2L3, GEN1, GINS1, GINS2, GINS3, GINS4, GMNN,
GPSM2, GTSE1, H2AX, H2AZ1, HASPIN, HELLS, HJURP, HMGB2, HMGB3, HMGN2, HMMR, HOOK2, INCENP, IQGAP3, KIF11, KIF14, KIF15, KIF18A, KIF18B, KIF20A, KIF20B, KIF22, KIF23, KIF2C, KIF4A,
KIFC1, KNL1, KNSTRN, KNTC1, KPNA2, LGALS1, LMNB1, LMNB2, LRIG1, LRR1, MAD2L1, MASTL, MCM10, MCM2, MCM3, MCM4, MCM5, MCM6, MCM7, MCM8, MELK, MIS18A, MIS18BP1, MKI67, MMS22L,
MND1, MNS1, MTFR2, MTHFD1, MTHFD2, MXD3, MYBL1, MYBL2, NASP, NCAPD2, NCAPD3, NCAPG, NCAPG2, NCAPH, NCOA3, NDC1, NDC80, NEIL3, NEK2, NRM, NSD2, NUF2, NUSAP1, OIP5, ORC1,
ORC6, PARPBP, PASK, PBK, PCLAF, PCNA, PHF19, PHGDH, PIF1, PIMREG, PKMYT1, PLK1, PLK4, POC1A, POLA1, POLA2, POLD1, POLE, POLE2, POLQ, POLR1B, PRC1, PRIM1, PRIM2, PRR11,
PSAT1, PSMC3IP, PSRC1, PTTG1, RACGAP1, RAD51, RAD51AP1, RAD54B, RAD54L, RANBP1, RBL1, RCC1, RECQL4, RFC2, RFC3, RFC4, RFC5, RMI2, RNASEH2A, RRM1, RRM2, SACK1D, SAPCD2, SGO1, SGO2,
SHCBP1, SKA1, SKA3, SKP2, SLC7A5, SMC2, SMC4, SOAT2, SPAG5, SPC24, SPC25, SPDL1, STIL, STMN1, SUV39H1, TACC3, TICRR, TIMELESS, TIPIN, TK1, TMEM97, TMPO, TNC, TOP2A, TOPBP1,
TPX2, TRAIP, TRIM59, TRIP13, TROAP, TTK, TUBA1B, TUBB, TUBB6, TYMS, UBE2C, UBE2S, UBE2T, UHRF1, UNG, USP1, VRK1, WDHD1, WDR62, WDR76, XRCC2, ZNF367, ZWILCH, ZWINT

Gene list: TCF19
